Organism: Macaca mulatta
Source: Gene Ontology annotations
Aspect: biological process
Evidence codes: IBA biological aspect of ancestor; IEA electronic annotation

Genes annotated directly (6):
- LRRC8A (leucine rich repeat containing 8 VRAC subunit A): involved in, IBA; IEA
- LRRC8B (leucine rich repeat containing 8 VRAC subunit B): involved in, IBA
- LRRC8C (leucine rich repeat containing 8 VRAC subunit C): involved in, IBA; IEA
- LRRC8E (leucine rich repeat containing 8 VRAC subunit E): involved in, IBA; IEA
- SLC19A1 (solute carrier family 19 member 1): involved in, IEA
- SLC46A2 (solute carrier family 46 member 2): involved in, IEA

GO term: cyclic-GMP-AMP transmembrane import across plasma membrane
The directed movement of cyclic-GMP-AMP from outside of a cell, across the plasma membrane and into the cytosol.
Identifier: GO:0140361
Parent terms: is a purine ribonucleotide transport; is a adenine nucleotide transport; is a cyclic nucleotide transport; is a import across plasma membrane; is a guanine nucleotide transmembrane transport
